succinate-semialdehyde dehydrogenase (NADP+) activity
Schizosaccharomyces pombe, Gene Ontology annotations

Catalysis of the reaction: succinate semialdehyde + NADP+ + H2O = succinate + NADPH + 2 H+.

Identifier: GO:0036243
Parent terms: is a succinate-semialdehyde dehydrogenase [NAD(P)+] activity; is a aldehyde dehydrogenase (NADP+) activity
Aspect: molecular function
Evidence codes: IEA electronic annotation; ISS sequence or structural similarity

Genes annotated directly (2):
- ssd1 (succinate-semialdehyde dehydrogenase (NAD(P)(+))): enables, ISS; IEA
- ssd2 (succinate-semialdehyde dehydrogenase): enables, ISS; IEA
